Fc epsilon RI signaling pathway
Rattus norvegicus, miEAA, KEGG mature

microRNAs (9):
rno-miR-290 rno-miR-24-3p rno-miR-124-3p rno-let-7a-5p rno-miR-384-5p rno-miR-542-3p rno-miR-350 rno-miR-30c-1-3p rno-miR-19b-3p
